Regulator: EIF2AK2 (eukaryotic translation initiation factor 2 alpha kinase 2)
Organism: Homo sapiens
Source: RegNetwork

Targets (44):
- CASP3 (caspase 3)
- CASP7 (caspase 7)
- CASP8 (caspase 8)
- CD4 (CD4 molecule)
- CDC42 (cell division cycle 42)
- CHUK (component of inhibitor of nuclear factor kappa B kinase complex)
- DNAJC3 (DnaJ heat shock protein family (Hsp40) member C3)
- EIF2AK2 (eukaryotic translation initiation factor 2 alpha kinase 2)
- EIF2S1 (eukaryotic translation initiation factor 2 subunit alpha)
- ELF2 (E74 like ETS transcription factor 2)
- HSP90AA1 (heat shock protein 90 alpha family class A member 1)
- HSPA1A (heat shock protein family A (Hsp70) member 1A)
- IKBKB (inhibitor of nuclear factor kappa B kinase subunit beta)
- ILF3 (interleukin enhancer binding factor 3)
- IRF1 (interferon regulatory factor 1)
- IRS2 (insulin receptor substrate 2)
- JAK1 (Janus kinase 1)
- MAP3K5 (mitogen-activated protein kinase kinase kinase 5)
- MAP3K7 (mitogen-activated protein kinase kinase kinase 7)
- MAPK11 (mitogen-activated protein kinase 11)
- MAPK12 (mitogen-activated protein kinase 12)
- MAPK13 (mitogen-activated protein kinase 13)
- MAPK14 (mitogen-activated protein kinase 14)
- METAP2 (methionyl aminopeptidase 2)
- NFE2L2 (NFE2 like bZIP transcription factor 2)
- NFKBIA (NFKB inhibitor alpha)
- NPM1 (nucleophosmin 1)
- PDGFRB (platelet derived growth factor receptor beta)
- PPP1CA (protein phosphatase 1 catalytic subunit alpha)
- PPP1CC (protein phosphatase 1 catalytic subunit gamma)
- PPP2R5A (protein phosphatase 2 regulatory subunit B'alpha)
- PRKRA (protein activator of interferon induced protein kinase EIF2AK2)
- PRKRIP1 (PRKR interacting protein 1)
- PTGES3 (prostaglandin E synthase 3)
- RAC1 (Rac family small GTPase 1)
- STAT1 (signal transducer and activator of transcription 1)
- STAT3 (signal transducer and activator of transcription 3)
- STRBP (spermatid perinuclear RNA binding protein)
- TAB2 (TGF-beta activated kinase 1 (MAP3K7) binding protein 2)
- TARBP2 (TARBP2 subunit of RISC loading complex)
- THAP12 (THAP domain containing 12)
- TIRAP (TIR domain containing adaptor protein)
- TP53 (tumor protein p53)
- TYK2 (tyrosine kinase 2)
